Organism: Homo sapiens
Source: DisGeNET, all sources
Class: Disease or Syndrome

Score below 0.1, mostly text-mined (6):
- CRP (C-reactive protein)
- IFNA1 (interferon alpha 1)
- IFNA13 (interferon alpha 13)
- IL17A (interleukin 17A)
- TYK2 (tyrosine kinase 2)
- MIR155 (microRNA 155)

Disease: Secondary bacterial pneumonia
UMLS: C0339952
